# decreased cell population growth on cysteine nitrogen source

Organism: Schizosaccharomyces pombe
Source: PomBase single-locus phenotype annotations

A vegetative cell population growth phenotype in which cell growth is decreased relative to normal in a medium containing L-cysteine as the nitrogen source.

Genes whose perturbation gives this phenotype (4):
- SPOM_SPNCRNA.335 (ncRNA): SPNCRNA.335+ (wild_type, Overexpression, cell growth assay) PMID:34984977
- aal1 (ncRNA): aal1+ (wild_type, Overexpression, cell growth assay) PMID:34984977
- SPOM_SPNCRNA.1154 (ncRNA): SPNCRNA.1154+ (wild_type, Overexpression, cell growth assay) PMID:34984977
- sme2 (ncRNA): sme2+ (wild_type, Overexpression, cell growth assay) PMID:34984977

Identifier: FYPO:0009021
Synonyms: decreased vegetative cell growth on cysteine nitrogen source
Parent terms: is a decreased vegetative cell population growth
